Disease: systemic lupus erythematosus
Species: Homo sapiens
Database: GenCC gene-disease validity submissions
Identifier: MONDO:0007915

Genes (37):
- PACSIN1 (protein kinase C and casein kinase substrate in neurons 1): limited (autosomal dominant, PanelApp Australia) PMID:36622335
- BLK (BLK proto-oncogene, Src family tyrosine kinase): supportive (unknown, Orphanet) PMID:22696686
- JAZF1 (JAZF zinc finger 1): supportive (unknown, Orphanet) PMID:19838195
- STAT4 (signal transducer and activator of transcription 4): supportive (unknown, Orphanet) PMID:17804842
- PXK (PX domain containing serine/threonine kinase like): supportive (unknown, Orphanet) PMID:22592861
- HLA-DRB1 (major histocompatibility complex, class II, DR beta 1): supportive (unknown, Orphanet) PMID:22654485
- IRAK1 (interleukin 1 receptor associated kinase 1): supportive (unknown, Orphanet) PMID:23435933
- PDCD1 (programmed cell death 1): supportive (unknown, Orphanet) PMID:12402038
- DNASE1 (deoxyribonuclease 1): limited (autosomal dominant, ClinGen) PMID:10835632 PMID:11479590; supportive (unknown, Orphanet) PMID:11479590; limited (autosomal dominant, PanelApp Australia)
- PRKCD (protein kinase C delta): definitive (autosomal recessive, ClinGen) PMID:11976687 PMID:23319571
- IL10 (interleukin 10): supportive (unknown, Orphanet) PMID:23936042
- UBE2L3 (ubiquitin conjugating enzyme E2 L3): supportive (unknown, Orphanet) PMID:23917156
- SAT1 (spermidine/spermine N1-acetyltransferase 1): strong (x-linked, PanelApp Australia) PMID:9228047 PMID:12215835
- BANK1 (B cell scaffold protein with ankyrin repeats 1): supportive (unknown, Orphanet) PMID:22039224
- SPP1 (secreted phosphoprotein 1): supportive (unknown, Orphanet) PMID:19440199
- PTPN22 (protein tyrosine phosphatase non-receptor type 22): supportive (unknown, Orphanet) PMID:15273934
- CTLA4 (cytotoxic T-lymphocyte associated protein 4): supportive (unknown, Orphanet) PMID:23922195
- IRF5 (interferon regulatory factor 5): supportive (unknown, Orphanet) PMID:15657875
- TREX1 (three prime repair exonuclease 1): supportive (unknown, Orphanet) PMID:17660818; strong (autosomal dominant, PanelApp Australia) PMID:21937424
- CR2 (complement C3d receptor 2): supportive (unknown, Orphanet) PMID:17360460
- TNFAIP3 (TNF alpha induced protein 3): supportive (unknown, Orphanet) PMID:23943494
- MECP2 (methyl-CpG binding protein 2): supportive (unknown, Orphanet) PMID:23857988
- FCGR3B (Fc gamma receptor IIIb): supportive (unknown, Orphanet) PMID:23917156
- KIAA0319L (KIAA0319 like): supportive (unknown, Orphanet) PMID:23740937
- C4A (complement C4A (Chido/Rodgers blood group)): supportive (unknown, Orphanet) PMID:22654485
- TNFSF4 (TNF superfamily member 4): supportive (unknown, Orphanet) PMID:24091983
- UNC93B1 (unc-93B1 regulator of TLR signaling): moderate (semidominant, ClinGen) PMID:19451267 PMID:31546246
- ITGAM (integrin subunit alpha M): supportive (unknown, Orphanet) PMID:19286673
- TNIP1 (TNFAIP3 interacting protein 1): supportive (unknown, Orphanet) PMID:23917156
- C1R (complement C1r): moderate (autosomal recessive, ClinGen) PMID:21784777 PMID:28544690
- C1S (complement C1s): definitive (autosomal recessive, ClinGen) PMID:9856483 PMID:11390518
- ETS1 (ETS proto-oncogene 1, transcription factor): supportive (unknown, Orphanet) PMID:23236436
- IGHG1 (immunoglobulin heavy constant gamma 1 (G1m marker)): supportive (unknown, Orphanet) PMID:30287618
- FCGR2B (Fc gamma receptor IIb): supportive (unknown, Orphanet) PMID:23943494; limited (autosomal recessive, PanelApp Australia) PMID:12115230 PMID:15153543
- P2RY8 (P2Y receptor family member 8): moderate (autosomal dominant, PanelApp Australia) PMID:34889940
- C4B (complement C4B (Chido/Rodgers blood group)): supportive (unknown, Orphanet) PMID:3265961; limited (autosomal recessive, ClinGen) PMID:26800705 PMID:40617727
- TLR7 (toll like receptor 7): supportive (unknown, Orphanet) PMID:35477763

Shown not to apply (2):
- DNASE1 : no known disease relationship (unknown, Labcorp Genetics (formerly Invitae)) PMID:11479590 PMID:15593183
- FCGR2B : no known disease relationship (unknown, Labcorp Genetics (formerly Invitae))
